Gene list: alpha-tubulin binding
Species: Homo sapiens
Database: Harmonizome dataset GO Molecular Function Annotations 2023
Description: Interacting selectively and non-covalently with the microtubule constituent protein alpha-tubulin. (Gene Ontology, GO_0043014)
Link: http://amigo.geneontology.org/amigo/term/GO:0043014
Set type: molecular function
Association: gene-molecular function associations from curated gene annotations
Measurement: association by literature curation

Genes (39):
FAM110C, SPMIP6, TBCE, ARL4C, HDAC6, WASH2P, BBS4, WIPF3, DLEC1, WASH3P, EML4, TAOK1, PACRG, TTLL7, SETD2, LRRC61, TRIM36, WASH4P, ARL8A, BEX4, DIP2B, INO80, OFD1, WASHC1, ARL8B,
SNCA, DNAL1, FYN, TRAPPC14, CDK5R1, NISCH, WASH6P, RACGAP1, TRPV4, EFHC1, FNTA, SPAST, TBCEL, ENKD1
